# USP7

Organism: Homo sapiens
Source: miEAA, miRTarBase mature

microRNAs (6):
- hsa-miR-21-5p
- hsa-miR-935
- hsa-miR-877-3p
- hsa-miR-26a-5p
- hsa-miR-615-3p
- hsa-miR-16-5p
